Organism: Mus musculus
Source: Mouse Genome Informatics, Mammalian Phenotype annotations of single-gene genotypes

Genes whose perturbation gives this phenotype (1):
- Irf1 (interferon regulatory factor 1): Irf1<tm1Cwe>/Irf1<tm1Cwe> PMID:12807824

Further genes annotated to more specific terms (35):
Adamdec1, Apex1, Ccl2, Cd19, Clec4a2, Cybb, Cyrib, Dusp1, Fos, Foxp3, fpw, Hdac6, Il10, Il6, Itgal, Itln1, Ldlr, Mir146, Mmp9, Myd88, Nfil3, Olr1, Osmr, Pcsk1, Pip4k2c,
Prf1, Ptpn6, Rubcn, Sirt3, Sting1, Tbk1, Tfpi2, Timd4, Tlr7, Tnfaip8l2

Phenotype: abnormal circulating interleukin-10 level
anomaly in the amount in the blood of a cytokine produced by a variety of cell types, including T-cells, monocytes, dendritic cells and epithelial cells that exerts a variety of effects on immunoregulation and inflammation
Identifier: MP:0008590
Synonyms: abnormal circulating CSIF-10 level; abnormal circulating cytokine synthesis inhibitory factor level; abnormal circulating IL-10 level; abnormal circulating IL10 level
Parent terms: is a abnormal circulating interleukin level
Child terms with annotated genes: increased circulating interleukin-10 level (25); decreased circulating interleukin-10 level (10)
